# tertiary granule

Organism: Bos taurus
Source: Gene Ontology annotations
Aspect: cellular component
Evidence codes: IEA electronic annotation

A secretory granule that contains cathepsin and gelatinase and is readily exocytosed upon cell activation; found primarily in mature neutrophil cells.

Genes annotated directly (3):
- STXBP3 (syntaxin binding protein 3): located in, IEA
- STXBP2 (syntaxin binding protein 2): located in, IEA
- STX7 (syntaxin 7): located in, IEA

Further genes annotated to more specific terms (1):
SLC11A1

Identifier: GO:0070820
Synonyms: gelatinase granule
Parent terms: is a secretory granule
Child terms with annotated genes: tertiary granule membrane (1)
